Organism: Schizosaccharomyces pombe
Source: Gene Ontology annotations
Aspect: molecular function
Evidence codes: IBA biological aspect of ancestor; IEA electronic annotation; ISS sequence or structural similarity

Genes annotated directly (1):
- dhd1 (dihydrodiol dehydrogenase): enables, IEA; ISS; IBA

GO term: D-xylose 1-dehydrogenase (NADP+) activity
Catalysis of the reaction: D-xylose + NADP+ = D-xylono-1,5-lactone + H+ + NADPH.
Identifier: GO:0047837
Parent terms: is a oxidoreductase activity, acting on the CH-OH group of donors, NAD or NADP as acceptor
